GO term: glycerol-3-phosphate dehydrogenase (FAD) complex
Species: Escherichia coli K-12
Database: Gene Ontology annotations
Description: An enzyme complex that catalyzes the oxidation of sn-glycerol 3-phosphate to dihydroxyacetone phosphate, with concurrent reduction of flavin adenine dinucleotide (FAD) to FADH2. In E. coli, the complex is either a GlpA-GlpB-GlpC heterotrimer that functions in anaerobic conditions, or a GlpD homodimer that functions in aerobic conditions.
Identifier: GO:0009331
Parent terms: is a oxidoreductase complex; part of cytoplasm
Aspect: cellular component
Evidence codes: IDA direct assay; IEA electronic annotation; NAS non-traceable author statement

Genes annotated directly (4):
- glpA (anaerobic glycerol-3-phosphate dehydrogenase subunit A): part of, NAS PMID:4574699; IEA
- glpB (anaerobic glycerol-3-phosphate dehydrogenase subunit B): part of, NAS PMID:4574699; IEA
- glpC (anaerobic glycerol-3-phosphate dehydrogenase subunit C): part of, NAS PMID:4574699; IEA
- glpD (aerobic glycerol 3-phosphate dehydrogenase): part of, IDA PMID:18296637
